Organism: Homo sapiens
Source: Harmonizome dataset InterPro Predicted Protein Domain Annotations
Set type: protein domain
Association: protein-protein domain associations by sequence similarity to domain signatures
Measurement: association by computational motif search

Genes (14):
- GARS1 (glycyl-tRNA synthetase 1)
- POLG2 (DNA polymerase gamma 2, accessory subunit)
- NCOA5 (nuclear receptor coactivator 5)
- IMP4 (IMP U3 small nucleolar ribonucleoprotein 4)
- RPF1 (ribosome production factor 1 homolog)
- EPRS1 (glutamyl-prolyl-tRNA synthetase 1)
- TARS1 (threonyl-tRNA synthetase 1)
- EIF2AK4 (eukaryotic translation initiation factor 2 alpha kinase 4)
- BRIX1 (biogenesis of ribosomes BRX1)
- HARS2 (histidyl-tRNA synthetase 2, mitochondrial)
- HARS1 (histidyl-tRNA synthetase 1)
- TARS2 (threonyl-tRNA synthetase 2, mitochondrial)
- PARS2 (prolyl-tRNA synthetase 2, mitochondrial)
- TARS3 (threonyl-tRNA synthetase 3)

Set: Anticodon-binding
Link: https://www.ebi.ac.uk/interpro/entry/IPR004154
